blepharitis
Homo sapiens, Harmonizome dataset HPO Gene-Disease Associations

An eyelid disease that is characterized by often chronic inflammation of the eyelid, generally the part where eyelashes grow. (Human Disease Ontology, DOID_9423)

Link: http://compbio.charite.de/hpoweb/showterm?id=HP:0000498
Set type: phenotype
Association: gene-phenotype associations by mapping disease genes to disease phenotypes
Measurement: association by data aggregation

Genes (23):
- ADAM17 (ADAM metallopeptidase domain 17)
- APOE (apolipoprotein E)
- COL7A1 (collagen type VII alpha 1 chain)
- DKC1 (dyskerin pseudouridine synthase 1)
- GJB6 (gap junction protein beta 6)
- HDAC8 (histone deacetylase 8)
- MBTPS2 (membrane bound transcription factor peptidase, site 2)
- MMP1 (matrix metallopeptidase 1)
- NIPBL (NIPBL cohesin loading factor)
- PKP1 (plakophilin 1)
- PLCD1 (phospholipase C delta 1)
- RAD21 (RAD21 cohesin complex component)
- RPS6KA3 (ribosomal protein S6 kinase A3)
- SAT1 (spermidine/spermine N1-acetyltransferase 1)
- SMC1A (structural maintenance of chromosomes 1A)
- SMC3 (structural maintenance of chromosomes 3)
- ST14 (ST14 transmembrane serine protease matriptase)
- TBX2 (T-box transcription factor 2)
- TBX4 (T-box transcription factor 4)
- TP63 (tumor protein p63)
- TRAF3IP2 (TRAF3 interacting protein 2)
- USB1 (U6 snRNA biogenesis phosphodiesterase 1)
- WNT10A (Wnt family member 10A)
